FNDC5 (Homo sapiens): relations recorded in MSigDB transcription factor motif sets

FNDC5 has its expression controlled by ESRRA; MYOD1; NHLH1; PAX4; REPIN1; SF1; TCF12; TCF3; TFAP4; UBP1.